ARID3A (AT-rich interaction domain 3A)
Homo sapiens, ChEA3 tissue library, urinary

Content: genes co-expressed with the factor in samples of this tissue

Co-expressed genes (300):
KMT5C, PDE6B, PABPN1, TGIF2, ADGRL1, IGDCC3, PDCD7, PLEKHG2, DMWD, USP42, GDF11, GGA1, HIC2, SAMD11, YPEL1, ANKRD11, PPP2R3B, SMARCA4, RNF157, MAP2K7, S1PR2, ZNF48, NARF, FAM133B, BRSK1,
KCNN1, P3H4, FAM171A2, RFX1, MAGED4B, MEX3A, CDH7, CTC-543D15.1, KDM2B, SAFB, SOX4, SRRT, DOT1L, B4GALNT4, ZC3H18, RP11-44M6.3, BRD3, SPSB4, CSNK1E, MDK, COL9A1, TCF7L1, EGFL8, EVL, BCL7A,
TAF3, WDR86, SSBP4, PIAS4, GPSM1, RPL21P122, IGF2BP2, PTOV1, CFAP251, PI4KAP2, FGD1, TEKT3, AKAP8L, SRSF12, TTF1, LRRC4B, RP11-358L22.2, PRRT2, CECR2, EHMT2, SPACA6, UBE2I, LMX1B, DDX51, NELFA,
SELENOV, LRRIQ1, TYRO3, CCDC8, BICRA, IQCN, DVL2, CDK11B, CYP27C1, WNK2, HOXC8, NASP, FBN3, ZCCHC3, SOX8, RTF1, DPF2, COL26A1, TUBB2B, NCKAP5L, ILF3, USP22, LIN52, MARCKSL1, SLC29A4,
COL2A1, PHF21B, AGER, ASGR1, TJAP1, ACIN1, RRP7BP, PLEKHG4B, TCF25, ARHGAP39, CTB-50L17.10, SOX12, DNMT3A, NLGN2, UPF3A, BRD4, ZNF286A, NOVA1, ZDHHC8BP, ING1, ARID3B, SPATS2, EFNB3, RADIL, OSGEP,
RPSAP36, ANKRD16, GPR173, CHRNA7, C20orf96, PELP1, H1-10, LUC7L, SALL4, TCF3, SEPTIN6, PRSS50, ZNF764, MEIS3, C2CD4C, ADAMTS13, ZSCAN1, LUC7L3, EMID1, CCDC40, RP11-213G2.5, CCDC157, SNRNP70, TSC2, IL11RA,
ZNF74, MNS1, DBN1, RBM10, NFATC2IP, USP11, CBARP, KNDC1, CASKIN1, HNRNPA0, CTC-281F24.5, SSBP3, SAMD1, HOXC9, DNAJC18, GSE1, HOXD11, BAHCC1, NFATC4, NTN5, CELF1, IL17RD, CTXN1, HOXC6, DPYSL4,
KCNAB3, POLR1C, COL11A2, STMN1, RBM4, ARID4B, SLC32A1, ADM5, PDZD7, SDK2, LIMD2, FLVCR1, FAM161A, RBM25, GIGYF1, ZMYM3, BRICD5, DMPK, LYPD1, ARHGAP33, CLASRP, RAD9A, RTL5, CEACAM19, SHOX,
HMGXB4, ACVR2B, LHX1, TMEM266, LYRM4, NKIRAS2, SCUBE3, SFSWAP, FAM53C, CDH15, PLPPR3, HOXD10, MACROH2A2, DRD4, HOXA3, CES5AP1, MIER2, TERF2, CBX2, BRF1, UNK, MTF2, SCX, CEP41, TMEM221,
GNB3, RCN2, SHC2, HOXA5, NR2F1, DYNC2I1, HES4, DENND2A, DUSP8, C1orf35, PNKP, DCAF15, CEP164, MFAP2, CENPV, ENDOV, CHTF18, RBBP6, TRIM45, ZNF280B, IP6K2, ZRSR2P1, FEM1A, SEMA4C, NCALD,
BGLAP, PHF13, CTD-2521M24.13, RPS19P3, CTC-563A5.4, ELAVL1, DPH1, P2RX2, HOMER2, TEKT2, ID4, ZNF428, DNM1, KNOP1, TONSL, FGF17, SCARF2, CPXM1, TRIM28, MYO15A, ZNF414, RCOR2, RNFT2, ZNF771, HOXC5,
SCNN1D, GUSBP3, EBF4, DPP6, RNF122, SOX11, PRKCG, PRR36, RP11-261B23.2, AUTS2, CMB9-22P13.1, MXD3, CRIPTOP7, PLEKHA4, ZNF517, RP11-209M4.1, TBKBP1, RABL2A, UPF3B, APBA2, PHACTR4, MTATP6P27, TUBD1, DCAF16, BMP7
